NCI-H2030
Homo sapiens, Harmonizome dataset Klijn et al., Nat. Biotechnol., 2015 Cell Line Gene Expression Profiles

disease: adenocarcinoma; non-small cell lung cancer (lung primary) (Cell Line Ontology, CLO_0008041)

Set type: cell line
Association: gene-cell line associations by differential expression of gene across cell lines
Measurement: gene expression by RNA-seq

High expression (959):
RPE NDUFB3 TOMM40L PARD6A BABAM2-AS1 LOC100506286 FBXL9P METTL21A NIT1 FHOD1 TK2 KANSL1L LANCL1 STAT3 TRIM6 SPATA32 IFI27L2 MT2A KIAA0586 FBXO27 RPEL1 MLX ASCC1 NR1I3 CKLF-CMTM1
TUBG1 CKLF BBS4 RAD51D GPR135 ERG28 TRIM6-TRIM34 GJD3 NOL3 CNEP1R1 C16orf46 GMPR2 ZC2HC1C DHRS4 NTN4 CFLAR BBS2 GRAMD1B DPM3 USB1 DNAJC17 WDR20 NLN UBASH3B MON1B
CFAP418 KIAA0319 AP2B1 RSPRY1 ARL2BP DHRS4-AS1 PEX12 TLE6 LOC100507437 PECR PALS1 DRC10 NRN1L FGF11 RFWD3 DOCK4 C22orf46P CMTM3 ZKSCAN3 SYCE1L CYP27B1 URB1-DT ZFYVE19 PTP4A1 NOP10
RAD51L3-RFFL PARP3 DYNC1LI2 TRIP11 CPSF2 LOC401052 CMIP LINC01547 LRP10 TMEM170A UFC1 NDUFS2 CHMP1B C11orf71 IDH1-AS1 SLC39A10 JKAMP EIF2AK4 NPLOC4 CPS1 GDPGP1 CHEK2 LOC283887 GTF2A1 DUSP19
CFLAR-AS1 FTO LOC100506870 TADA2A CIAO2B ACACA ACLY PDP2 HSCB CBX6 TEP1 PDE8A SNX14 TMEM131 FADS1 PFDN2 CBLN3 PPOX CFDP1 CHD9 TBCK EDC4 KRABD2 PDLIM5 PRRT1
RNF215 WDR59 OGFRL1 FLJ45513 STAMBP NAE1 TMEM169 TUBG2 TP53BP1 DUBR CMTM1 FGD6 NDUFB1 PSMB5 TPM3 COMMD4 CHD8 SLC30A4 NEMF CNFN HMGN4 KLHDC9 RFFL NCOA7 DAD1
GALE MFF C20orf144 CAPS2 PITPNC1 GSS GEMIN6 MTHFD1 MRPL52 MAP3K20 SQOR PSMD11 MICB ACD VWA7 LOC145783 ITGA10 NQO1 SDHC RBKS PLD1 DNAJC27-AS1 LOC100287808 MDP1 ABHD4
PHF20 ROMO1 LOC100506860 CCDC137 TOB2P1 MTHFD2L PLLP MLKL PLEKHG4 MAP3K14-AS1 CCHCR1 DYNC1H1 SLC38A10 CREM PNPLA6 WDR35 ACOT2 SLC9A5 SGTB SVIL TCEAL1 EXOSC6 CATIP GABARAPL1 ADAT1
CYTH1 WNT2B VWA5A ABHD16B THSD4 FBXO6 CHRNB1 BABAM2 OXLD1 LINC01521 CDC6 TFPI USF1 ZNF839 ACYP1 MBTPS1 NT5C3B SYNRG MYO19 TNFSF12 NAXE FDPS CKS1B TDP2 ACBD4
ZNF281 THTPA TMEM200B RUSC1-AS1 HMOX1 MKLN1-AS THAP11 LOC100505942 ACSS2 CWC25 NMB FAM161B DDX52 OSGIN2 DENND5B ANGPTL4 NR4A2 SPG7 HDDC3 MRPL1 TTC32 ERCC3 LOC648987 LRRC37A6P LOC730257
COXFA4L3 IGFBP4 SERINC3 TRAPPC13 TANGO6 C16orf95 FKBP10 OSGIN1 ACTR10 IFITM2 DHRS7 NAGS ALDH7A1 ACTG1 DLGAP1-AS1 PARD3 DDAH2 KTN1-AS1 CTH UTRN COMMD1 GTF2H5 RGS20 COASY TMEM121
MRPL33 CFL1P1 ARL2-SNX15 LOC100507507 PSMB3 ZFHX3 LOC100507547 AGBL5 NBN PSMD7 ARPIN-AP3S2 DHX58 RANBP10 RECK CPNE2 KLHL27 DNAL1 MAP3K20-AS1 NCSTN SNTB2 TMEM253 LBX2-AS1 TTC31 HSD17B8 SMAD2
OGFOD1 NUDT7 TMEM245 LEPROT UNC45A USP21 OPN3 PSMC3IP NFKB2 GABARAPL2 MVD MT-TY NEDD8-MDP1 GCNT2 TTC28 TLCD5 STARD4 MT-TC KMO PARP2 RPL36AL CCNYL1 KIFC3 LINC01011 KTN1
MIR1915HG NLRX1 DHX57 GJC2 GMFB CSGALNACT1 FKBPL IAH1 NFAT5 GFOD2 SHC1 EIF3J-DT SPATA20 MPV17 HSD17B14 MAP2 RN7SL1 ZNF319 ADGRG6 ACTR6 AZIN2 SEPTIN10 ARL2 GNAI1 TSLIG2
EID1 PLS3 DQX1 CIB1 MESP1 CA11 ACOT1 ATP6V0A1 RAB5C STRA13 KCND1 NGDN SMIM13 RASD1 MCFD2 SNHG19 VPS4A TTPAL VTI1B TCEAL8 DEDD PTGR2 RDH11 CHCHD5 SLC4A1AP
COL4A3 BLTP2 MAP7D3 FRA10AC1 NUP210L ARL13A DYNC1I2 SMARCAL1 SLC50A1 MED1 PFKP VMA22 RGS2 APP AHR NEDD8 PAFAH1B2 SEPHS2 MSMP ZFP90 SLFN5 GHDC DLGAP1-AS2 UBQLN4 GPR179
STYX EML2 PSMD3 AP3S2 ULK2 MT1X ACOT7 ATXN3 ARHGEF28 RHOV GLA SLC26A11 TINF2 BATF2 RAB2B LOC100507395 ZDHHC7 TRIM46 RNASE4 TSTD1 CMC2 PIP4K2B TPD52L2 TBC1D19 ODAD1
CD68 RPTOR RIT1 CNP GCHFR RILP LINC00482 ANKRD26 BIRC3 VESTAR CIB2 WIPF2 SLC16A14 KLHL10 C19orf73 C2orf76 FAM107B RAB11B-AS1 CDK2AP2 ARPIN ELMOD3 RBM43 CPLANE2 GTSE1-DT CYB5B
STAM2 ACAT2 CTSL COG4 SPSB2 PLD2 FKBP3 OST4 HSBP1 THBS3 AREL1 DCBLD1 HFE PMVK DDX19A LOC100507634 KIAA1549 MAFG-AS1 C3orf18 EIF1 NIP7 EFNA5 CANT1 PIERCE2 MFAP1
HSD3B7 TOP2A ULBP1 ZSCAN26 ZNF32 DCAF5 RNASEH1-DT CHP1 CCN2 CCPG1 SAMD4A LEPR RDM1 TLCD1 CENPN DNAAF4-CCPG1 NFU1 ANG INO80B GLB1L LOC100287290 ENTPD5 ST7L CASP8 ZNF239
FAM135A PLXDC1 LBX2 APEX1 VIPAS39 NEDD4 SCAND1 PIGV PSMA3 IRF2BPL TAF10 EXO1 CENPT MEAK7 F8 RAB11A ZFYVE1 LINC01963 TMEM256 NEK10 CFAP263 OIP5-AS1 MBLAC1 GPSM3 PEX39
LOC644762 DDX24 MC1R BTN2A1 ITFG1 MTMR10 FAM228B DLK2 MASTL USP36 PHAF1 PLOD2 PIR-FIGF TIRAP MED24 TMEM205 JAKMIP3 ISCA2 CCDC32 MT-TW MIR4775 DOCK5 HELZ2 SELENOM NUTF2
SNAPC5 SEMA4F UROD SLC11A1 L3MBTL3 FAM222B SNHG10 SLC16A13 TRIM5 PIR ASPSCR1 PER1 ALKBH2 AMFR NR2C2AP PRORP AMDHD1 CCDC102A MAN2A2 CDH4 HDGFL3 TBC1D8 KIF5B NME4 OSMR
GBA1 MTX1 IRF9 ERBIN TTC7B HYCC2 VARS2 BBS10 DHX38 BCAN MYO1C CRIP1 NEIL3 DNAJA2 RETREG3 GNG3 GGT7 ABCC2 C1RL SLC38A2 TADA3 CASC3 FBXO2 MIEN1 DPAGT1
LINC01144 LAPTM4A MAP3K5 PRDM12 TUBGCP5 TNFRSF10A SGPP1 NUP62 LOC100129518 ABCB6 LRRC49 PARK7 SOCS7 RTEL1-TNFRSF6B SOX15 CUL2 DNASE1L1 PCDHB13 LOC100507316 AGBL2 C12orf57 ZNF25 PROX2 B4GALT3 LIX1L
ATP6V1E2 POMGNT1 L3HYPDH BOLA1 HIBCH MARCHF2 TBC1D5 AATF EIF2B4 SLC4A9 C17orf107 DECR1 RBMS2 BMPR2 COL4A4 TTC33 ZBTB25 ISYNA1 PRR34 TM7SF2 CIMAP1B LRRC28 SH2D5 ATP6V1D FXR2
CSTF1 TMX1 AKAP12 PCGF2 LIN7B LRP11 MPL CFAP57 PLD3 INO80E AP5B1 EXD2 MSRB1 FLJ41757 MYADML2 TTC5 MT-ND6 GLTPD2 LOC643770 FUT2BP MAP3K12 SLMO2-ATP5E MAML3 METTL3 BICDL3P
RUMY2 EXOC3-AS1 SDSL DHRS1 ZNF512B CETN3 CXADR FLVCR1-DT SPAG5-AS1 EMC9 GLMP JPH3 LOC100289098 ITGB5 TNFRSF6B RNF207 NEDD4L IFT43 HCFC1R1 METTL17 ATMIN CNTNAP1 CD99L2 ENKD1 LOC100289097
FTH1 NCEH1 HYPK FAAP24 RARB FAM177A1 PRCP MTRNR2L2 SOCS2 TMEM45A MRPL45 TGFBR3L SIPA1 DEF8 CINP SLC48A1 ASPRV1 RGP1 MT-TF LOH12CR2 ARG2 FBXO43 PDPR TMED8 MAPDA
DHRS4L1 TDRKH TP53I3 ARHGEF11 AP1G1 CDC42BPB FADS2 ATP6V0D1 NKIRAS2 LOC100505771 DMKN FSCN2 BPHL EEF1A2 RN7SK BAIAP2L1 SLC36A4 RFLNB LY6G5C KIRREL2 PYGO2 SEMA3A DCAF8 FBXL22 MCM10
PFDN6 ZNF277 KARS1 MPHOSPH6 EOGT CMTM4 B4GALNT1 REEP2 EPOP EML2-AS1 FOXD2-AS1 RPL19 ATXN10 DLGAP5 CASP10 IFT27 TFAP2C LOC100506411 DNPH1 HEATR5A LDHD NME3 COQ6 PBX2 DSTNP2
VMA12 MID1 ANGEL1 LOC554206 ACBD5 YLPM1 ALYREF BLVRA PHYH HAP1 TLR6 ENTREP3 BMP6 ALOX12B CITED2 PKD1L2 PRRT3 CLDN1 DHODH STYK1 TRIM7 ANTXR1 NRDC HP1BP3 FLJ32255
MVB12A ATP5F1E COX6A1 IRAK2 PDE4D PAQR7 IL10RB-DT NUDT13 TCEAL3 C18orf32 CISD3 GLG1 LIN52 MEIG1 BOLA3-DT SOS2 P3H4 AURKA UNC50 E2F4 REM2 DDX19B FAM169A ARHGAP12 MYL6B
PRMT5 SDF2L1 SLC25A35 OSGEP GSAP MORN4 PHACTR2 GNB5 EXOC3L1 HADHA ARHGEF12 HMGN2P46 ATP11A ANKRD34A PCNX4 DUSP18 ID2-AS1 PROB1 MREG VDR NBR1 MRPL15 H1-2 FHIP2A ARL16
PRSS54 IPO4 ARFRP1 BNIP3L TBC1D17 LRRIQ3 CHMP4A APRT TM4SF1 RTL8A PIMREG HPSE AAGAB FOXN3-AS1 IFITM3 LINC01816 TMEM107 INO80B-WBP1 TRIM78P EFNA1 PIGW DNMBP SRCIN1 APOBEC3F ATF5
C14orf119 IL20RB GTPBP4 TM9SF1 TYMP CHST7 DOCK10 LOC100630918 TBX21 KAT2A PKDREJ TRIP10 RAB18 POLD4 DSE TMEM208 SNAI3-AS1 LOC100505666 TAF13 DAP DHTKD1 SP140L TSTD3P TBC1D32 LOC100128077
LINC00324 MICA APOC1 GPR137 RPL13P5 YAP1 THOC5 PSMC6 GBA1LP CFAP298 RBFOX2 HMGA1P8 SLC26A4 NKX3-1 CDAN1 SPRY1 NSMCE3 PRX PSMC1 TPD52 ERO1A IL27RA EEIG2 ERH RPP38
USP18 ZNF620 RPPH1 HAUS4 CHN1 HIKESHI TMEM102 RNA28S5 SHCBP1 SNRPG OPTN BCAP29 KHNYN GPD2 ANXA2P2 L2HGDH SLC4A7 ZNHIT6 IER3 SERF2-C15ORF63 ARHGEF2 SUPT3H ATG9A SDHAF4 MRPL40
ADAP2 ALDOC DNAJB2 EHBP1 LACTB LAMB1 WDCP MAP4K5 SPAG4

Low expression (628):
HSD17B1, ZNF419, DUS1L, YTHDC2, PEBP1, SLC30A9, CNBP, TMOD1, IPPK, SMARCA4, CENPP, ECH1, ALG3, FN3KRP, ZNF845, SLC30A1, ZNF551, ZNF669, LOC220729, TBL1X, ABHD17B, CRLS1, SUPT20H, ARR3, UBAC1,
TSTD2, ZKSCAN8, WWC3, TSR2, TMEM175, NDUFB11, GUF1, N4BP2L2-IT2, ZNF530, NCBP1, ZNF813, NAAA, LOC100128361, OSBPL7, ZNF525, SMURF1, ING1, OGA, FAR2, CFP, ZNF664, ZNF664-FAM101A, PRKX, IQCB1, SLC41A3, ENTR1,
MIR106B, TTC17, GZF1, TRMO, ZNF124, RYR1, NR1D2, ABHD13, C1orf54, ZNF773, ZNF133, AURKC, MTURN, DGKZ, MIR3916, ANKMY1, PTGR3, DCAF4L1, RAP2A, ZNF416, ABCB7, DCUN1D2, ZNF761, TASP1, ZMYND19,
RABL6, GPS1, KDM2B, ZBTB43, ERP44, MBNL2, ZNF304, LOC100506606, ENOX2, ITGAM, ABITRAM, PUDP, RAB14, MRRF, TMEM183A, HAUS3, CHFR, SNAPC4, TRAPPC2B, ZBTB34, SESN2, RNF138, LMO4, PXMP4, MED22,
ZKSCAN8P1, SS18, FEM1C, ZC3H12B, NDUFA8, ZNF800, FOXK2, TRAF6, ZBTB33, ZNF408, ANKRD53, SNORA17B, RBM18, TRAPPC8, LOC100505870, CCDC181, FBXW9, PRR4, SNX30, MSI2, KCNMB4, PHLPP1, ZNF148, DCAF10, BRAF,
SLC31A1, IPO8, SLC25A25, GPCPD1, TPM3P9, CTBP1, MED4, JPX, PROSER1, CPSF6, ZNF765, ZNF782, MIGA2, FASTKD5, API5, CCDC22, ZNF547, USPL1, COQ7, ZNF695, ZNF41, TEX10, NSMF, LNX1, ZNF721,
ATG4B, DLG1, MED26, TAF5L, CSNK1D, NAPB, FTSJ1, LOC100506538, CDK8, DPH7, SMG7-AS1, THSD1P1, INIP, TAS2R20, FUBP3, NELFB, WASH3P, WDR5, ARAF, SLC44A1, SLC35B3, COQ4, SLC71A2, CTBP1-AS, CCDC39,
NLRP9, LRRC34, ECT2L, LAMTOR3, STAP2, ZNF234, LOX, DTD1, ZNF496, PABIR1, PTGES2, AGAP11, ZNF76, ZNF548, SET, KAT14, ZNF189, PSAT1, U2SURP, RAB40B, ZFP30, CRY2, ASTE1, GREP1, PIAS1,
HTR2B, LRP2BP, SHLD1, RBM10, ZNF532, ERCC6L2-AS1, MAPKAP1, GNPDA2, SUV39H1, TSC1, NECTIN4, DYRK4, CXXC5, ALG2, MRPS2, DDX31, RAD52, COX19, PCDH12, EEIG1, COG3, MED13L, SMG7, ZNF510, MASP2,
PPAT, TEF, PHF8, OGT, ZNF619, NARF, FGF18, GATD1, ZNF670-ZNF695, SAP30, COP1, FBXW2, LOC283788, MOB2, MIPEP, ZBTB26, RAD23B, LNX2, UBOX5-AS1, ZMIZ1, NEURL1, RFNG, GTF3C6, GALNT1, KDM5C,
LOC100506551, ZNF473, ARHGEF7, HEXD, OGFOD3, CA5BP1, SEPTIN7P2, SMYD3, DGLUCY, LOC646021, NUFIP2, NPEPL1, PCGF3, UBQLN1, DNAJC25, ANAPC2, GATAD2A, TRMT10A, APEX2, PAN3, PELI1, SPTY2D1, CARS2, FBXO25, ARMC8,
MIR4641, ACOX3, CAMSAP1, TBC1D13, PPP1R12B, NUDT15, MIR600, TMEM250, RFXAP, SNORD62B, TPRN, WDR45B, ZNF137P, RIOK3, GLE1, ZNF585B, ALG14, RNF125, TPP2, ZER1, SNX25, C21orf91-OT1, EBLN3P, UXT, RABL3,
IVD, SNORD73A, ARSD, TFDP1, ZNF268, ZNF611, ZNF480, NAXD, SUGP1, ARGLU1, PTPRA, MRPS18A, JADE3, ZNF324, CSNK2A1, KLHL3, ANKRD10-IT1, UBOX5, DPM2, POLN, USP20, RALGPS2, ZNF468, CEPT1, SEC16A,
SERP1, LOC100130428, HS2ST1, ZNF527, IDH3B, NAP1L4, GPHRA, PKD2L2, LEAP2, RASL11B, U2AF1, SP2, MUC4, CNOT2, UXT-AS1, SERPINE3, UTP14C, NXT1, NME9, ALG11, NDOR1, ZNF670, SNHG7, HNRNPA1L2, TAS2R14,
PKNOX1, DENND11, ZNF461, OBI1, ESF1, ATP2C1, RAB21, STRIP2, BORA, SMC5, MIR573, MIPEPP3, REXO4, FAT2, SETD1B, ATP6V0A2, GRSF1, CDK16, GARS1, TMEM220, C1orf159, TBCD, SPEF1, PARP6, PPIF,
UPF3A, SNORD49B, TMEM18, SURF2, ARRDC1, SNORA29, TMEM222, MTIF3, TSPAN31, ZNF264, ZNF79, ZNF550, SCYL3, CITED1, TMEM33, SLC7A1, ARF1, SLC25A18, CFAP44, SURF6, ZCCHC3, MAEA, OPA1, ACMSD, TMEM201,
IBA57, MGME1, EDF1, RPL21, REV1, LOC100506548, SNORD102, KBTBD4, SIAH2, STK24, CARS1, GAK, SIRT3, CFAP410, SMC1A, ZNF595, METRNL, ADIRF, PACRGL, MIR570, MIR3153, TRAF2, BAG1, APIP, TAS2R68P,
ZNF140, TSSC4, EHMT1, PPP1R2, CHAMP1, TMEM203, BEND3, MIR600HG, NT5C3A, NR6A1, ELP2, H2AJ, CDYL, RPS6KL1, ZNF81, MYNN, PMPCA, ZNF571-AS1, SHROOM2, USP13, SERPINF2, POLR3F, WDR13, MARCHF1, TTC39C,
RPGR, MISFA, DEAF1, PGBD1, RPL35, TJP2, CCDC57, TAF1, FBXL3, MIR570HG, HIP1R, ADIPOR2, ABCA11P, TIAL1, FASTKD3, ZDHHC6, BRAP, ZNF28, LOC100049716, SNX5, MUC6, ZNF701, BICD2, CACYBP, ZNF160,
ZNF251, UBA5, EFNB2, DNAJA1, MIR3176, METTL15, ADIRF-AS1, MRPS14, HVCN1, MIR4292, FAM184B, ZNF134, MED14, ZSCAN22, MAP3K1, GPR19, UCK1, MEF2A, C9orf163, CXorf38, CYBC1, ZNF587B, SLC12A8, FAM13B, NDUFS3,
PET117, KRABD4, QSOX2, GAB2, ZBTB18, PTPDC1, DIS3, TCFL5, CHCHD7, TRIM32, NUP214, TFAP4, TSHZ1, XXYLT1, CD302, SNED1, MICU2, GPR68, PARL, TOR2A, KDM6A, CHTOP, TAB2, STK11, SUCLA2,
SLC25A25-AS1, RBM26-AS1, NAALAD2, ARHGAP5, ING3, STX18, CUL4A, MRPL50, C9orf85, RPS6KA3, DDX42, NUFIP1, NFATC2, NOL8, RMP64, UBE2F, PPP6C, TENT5C, KCNQ1OT1, DRAM2, SNRPB, SNORA24, ZNF136, RFC3, LY75-CD302,
COMMD9, TBC1D23, PTPMT1, SSBP2, CHCHD3, FRMD3, EPB41L4A, DLEU2, CCDC138, SNORA3A, XPO4, RPN1, ZNF732, ADISSP, NDUFAF5, SELENOT, GORAB, PIK3IP1, THBS4, MACO1, TTLL11, ANKRD10, TIGD2, ZNF639, FUS,
SNORD36C, STING1, KANSL2, OTUD5, FPGS, TMEM183BP, PAX6, SNORD38B, ZNF808, MBD6, DDX49, ADAM1A, TLK2, GAPVD1, PSMF1, FBXW7, HIGD1B, SLC43A1, ATG12, FKBP5, ZNF274, MDGA1, FUNDC1, ZNF321P, PIGG,
TMEM80, HEMK2, SPRTN, SNORA17A, PTP4A2, TMEM128, NDUFA10, INE1, SNORD81, CPAP, ERCC5, FBXW8, LOC100506730, RABEP1, ZNF383, DUSP12, KCNIP4, ZDHHC20, PLEKHO1, SCARNA15, ZNF398, GPALPP1, COQ8A, STX17, DYNLT2,
MBD4, CHADL
